# tRNA import into mitochondrion

Organism: Caenorhabditis elegans
Source: Gene Ontology annotations
Aspect: biological process
Evidence codes: IBA biological aspect of ancestor

The process in which a tRNA is transported from the cytosol into the mitochondrial matrix.

Genes annotated directly (2):
- F32B4.2 (Peroxisome biogenesis protein 3-2-like): involved in, IBA
- tomm-20 (Mitochondrial import receptor subunit TOM20 homolog): involved in, IBA

Identifier: GO:0016031
Synonyms: cytoplasmic tRNA import into mitochondria; cytoplasmic tRNA transport into mitochondrion; cytoplasmic tRNA, mitochondrial import
Parent terms: is a RNA import into mitochondrion; is a tRNA transport
